post-embryonic plant organ development
Arabidopsis thaliana, Gene Ontology annotations

Development, taking place during the post-embryonic phase of a plant tissue or tissues that work together to perform a specific function or functions. Development pertains to the process whose specific outcome is the progression of a structure over time, from its formation to the mature structure. Organs are commonly observed as visibly distinct structures, but may also exist as loosely associated clusters of cells that work together to perform a specific function or functions.

Identifier: GO:0090696
Parent terms: is a post-embryonic development; is a plant organ development
Child terms with annotated genes: post-embryonic root development (142); post-embryonic plant organ morphogenesis (129)
Aspect: biological process
Evidence codes: IBA biological aspect of ancestor; IGI genetic interaction

Genes annotated directly (3):
- ORS1 (ORGAN SIZE-like protein): acts upstream of or within, IGI with ARGOS PMID:21457262
- PCN (Transducin family protein / WD-40 repeat family protein): acts upstream of or within, IGI with WUS PMID:22158464 | involved in, IBA
- PGY1 (Ribosomal protein L1p/L10e family): acts upstream of or within, IGI with REV PMID:18305008

Further genes annotated to more specific terms (188):
ABCB19, ABI4, AFB3, AFO, AGB1, AGG2, AGL44, AGL79, AIL5, AIL6, AIL7, AIR1, AIR12, AIR3, AIR9, AMT1;1, AMT1;3, AN, AP2, AP3, ARABIDILLO-1, ARABIDILLO-2, ARF19, ASA1, ASB1,
AT1G02410, AT1G47485, AT1G71090, AT1G72490, AT2G17500, AT2G18480, AT2G33680, AT2G42490, AT3G60650, AT4G18570, AT4G30880, AT4G35910, AT4G37180, AT5G43590, AT5G47390, AT5G66815, AtHB23, ATMPK13, ATX1, ATXR2, AUX1, BDG1, BIG, BOB1, BPEp,
BRI1, BRX, CEG, CLE16, CLE17, CPD, CR4, CSN5A, CUC1, CYCA2;3, CYP38, CYP71, DA1, DOT2, EMS1, ERD9, EXO70A1, EXPA14, EXPA17, FMO GS-OX5, FOP1, GATA23, GG1, GN, GRF9,
GRP17, GRP19, HAE, HB-2, HEC1, HEC2, HEC3, HEN1, HEN2, HEN4, HSL2, IAA14, IAA28, IAA8, ICK1, IDA, IDD14, IDD16, ILR2, IPK1, JAG, KNAT2, LACS2, LAX3, LBD13,
LBD16, LBD18, LBD29, LON2, LOX1, LOX5, LrgB, LRS1, MAP65-1, MAP65-2, MCA2, MKK6, MS1, MYB33, MYB65, MYB77, MYB88, NAC1, NAC6, NEK5, NodGS, NOXY2, NPH4, NRT1.1, NRT2.2,
NRT2:1, NSN1, NUB, ORC3, PAPS1, PAS1, PFN2, PFS2, PHB3, PI, PIP5K2, PLP1, PLP5, PMT5, PRF1, PRF3, PTL, PUB9, PUCHI, RAC3, RAP2.11, RAV1, RCD1, RGF1, RGF5,
RGF6, RGF9, RHA1, RID2, RLF, ROP2, ROXY1, RPD1, RPN10, RPN12a, RPT2a, SEP3, SGR5, SKP2A, SNRK2.10, SPK1, SRD2, SRO1, SUP, TADA, TAR2, TCTP, TET13, TIR1, TSO1,
UTr7, VPS9A, WAK4, WOX11, WOX12, WPP1, WPP2, WPP3, WRKY46, WRKY75, XBAT32, XIP1, XPL1
